# PITX2 (paired like homeodomain 2)

Organism: Homo sapiens
Source: ChEA3 tissue library, retina
Content: genes co-expressed with the factor in samples of this tissue

Co-expressed genes (300):
TRAV28, ISLR, CFB, ALDH3A1, KRT3, FAM3D, SYNPO2, OPTC, KRT13, ANGPTL7, MYH11, MSMB, DSG1, FMOD, GPHB5, IL20RB, KERA, GJB6, SERPING1, CAPNS2, CLCA4, AOC3, KRT4, SLC34A2, CXCL17,
SYT8, ANP32BP2, TSPAN1, IRAG1, CEACAM6, CALML3, AOC2, MGP, VIT, GRP, LSP1, ADH7, KRT12, MYOC, HCG22, FIBIN, MLANA, DMRTA2, PLA2G2A, TACSTD2, TMEM273, GPHA2, CHRM3, FOXC1, ETNPPL,
KRT15, IFITM1, CEACAM5, VGLL1, CLDN8, AQP5, UPK1B, APOBEC3A, SCGB2A1, PLVAP, UNC93A, ITGA8, IL1RN, PPP1R12B, MMP10, GJB2, CLCA2, EMILIN2, SCEL, CXCL14, IGHV1-58, OGN, AQP7P5, PID1, FMO2,
TP63, MUC21, OTOP2, CCL21, ATP6V1C2, PPP1R1B, RBBP8NL, LMX1B, PERP, APOD, LYPD3, HCAR2, TMEM100, ST14, ERICH5, FOXE3, UPK3BL1, TNXB, CCL23, RGS5, CHI3L2, DES, TUBAL3, CTB-55P19.1, DUOX2,
COL17A1, KRT5, AEBP1, ALX4, FAM20A, RPL6P5, RARRES1, LGALS7, BMP5, SLC6A14, KRT24, SCNN1A, F5, SLAMF6P1, VN1R28P, IGHV4-55, TGFB3, DCN, PIGR, RHOU, C1orf116, ATP2A1, GBP2, KIAA0040, KB-1410C5.4,
DUOXA1, PTK6, TMPRSS4, FGFBP2, RGS2, COMP, PRELP, TNS4, BEST2, EVPL, GJB5, XDH, SCUBE1, CBLC, C1QTNF7, AC004006.2, ADH1C, TNFSF10, ANGPTL5, PTGDR, MPZL2, CHI3L1, OSR2, SIGLEC1, SLC13A4,
TRIM29, RP11-643N23.1, RPL22P5, TRAV16, SLPI, MFSD6L, CRYBA1, LEPR, LAD1, MYOM1, HPGD, GALNT3, ESRP1, HSD11B1, DSP, IRF6, EMP1, OLFML3, CRYBB2, EDN3, CRYBA2, MARCO, IGLV7-35, MIP, TMPRSS11D,
THBS4, CPAMD8, BCAS1, UBL4B, RASSF6, FABP5, AQP3, ITPR1, CRYGS, SCARA5, CRYBA4, ALOX15B, NTN1, VAMP8, BFSP1, KLF5, DSC3, ELF3, S100A14, LYVE1, EHF, HCAR3, AQP7P2, CES1, DEFB105A,
CSTA, ITGB6, SOD3, RASSF5, BTBD16, IGFBP4, OMD, IL33, ALDH1A1, PROM2, TNS1, PRRX1, B3GNT3, P2RY14, CRTAC1, C4B, CRISPLD2, MUC15, GJA3, CRYBB3, FKBP5, GJA8, ITGBL1, RP11-380D15.2, ATP1A2,
RAB28P3, FP325317.1, RSPO4, PPP1R12A, GPR15LG, ZNF750, SFRP4, CHRM1, BFSP2, PRX, FA2H, GPR87, DIRAS3, LIM2, CRYBB1, CEACAM4, MUC1, HSPA2, MMP27, MYOCD, ACAN, PODN, CYP1B1, MEDAG, ATP2A2,
COL21A1, VAV3, BICDL2, FGF7, HTR2A, STEAP4, VCAM1, PLD1, ASB10, NECTIN4, ABCD1P4, CSRP2, MOB1AP1, MMP3, IFITM3, TRAV30, TCEA3, HGD, RERG, CERS3, KLF9, BOC, MAFB, ABCA8, CRYAB,
IL20RA, FABP5P7, AC013461.1, CCKAR, CASQ2, ABI3BP, DSG3, CALML5, KRT16P4, EGLN3, PI16, TC2N, PLPP3, SERPINB5, TMEM114, TRAV5, CCDC69, TLE2, GNA15, IGF2, UGT1A6, HP, OR7C1, S100A9, TGFBR3
